macrophage colony-stimulating factor receptor activity
Gallus gallus, Gene Ontology annotations

Combining with macrophage colony-stimulating factor (M-CSF) receptor ligand and transmitting the signal from one side of the membrane to the other to initiate a change in cell activity by catalysis of the reaction: ATP + a protein-L-tyrosine = ADP + a protein-L-tyrosine phosphate.

Identifier: GO:0005011
Synonyms: M-CSF receptor activity; macrophage colony stimulating factor receptor activity
Parent terms: is a transmembrane receptor protein tyrosine kinase activity
Aspect: molecular function
Evidence codes: IBA biological aspect of ancestor; IEA electronic annotation

Genes annotated directly (1):
- CSF1R (colony stimulating factor 1 receptor): enables, IBA; IEA
